# TG(22:5(7Z,10Z,13Z,16Z,19Z)/22:2(13Z,16Z)/o-18:0)

Organism: Homo sapiens
Source: Harmonizome dataset HMDB Metabolites of Enzymes
Set type: metabolite
Association: protein-metabolite associations by manual literature curation
Measurement: association by literature curation

Genes (34):
MOGAT2, MTTP, LIPE, CES1, MOGAT3, APOA4, CPT2, LIPA, P4HB, PNPLA3, APOA1, LIPG, MGLL, APOC3, SLC27A1, APOE, CEL, CD36, CPT1B, LPL, PNLIPRP1, DGAT1, MOGAT1, PLB1, DGAT2,
LIPC, APOB, CETP, CPT1A, PNLIP, PNPLA4, PNLIPRP2, APOA5, LIPF

Link: http://www.hmdb.ca/metabolites/HMDB55866
